Factor: CREB1 (cAMP responsive element binding protein 1) (part 2 of 10)
Species: Homo sapiens
Database: GTRD 20.06
Method: at least one ChIP-seq meta-cluster of the factor in the promoter, -1000 to +100 bp from the transcription start site

Bound genes, continued:
AL365273.1, AL365295.1, AL365356.3, AL365356.4, AL365436.2, AL390066.1, AL390195.1, AL390254.1, AL390294.1, AL390719.2, AL390728.6, AL390774.2, AL390816.2, AL390835.1, AL390860.1, AL390866.1, AL390961.1, AL390962.1, AL391069.3, AL391095.3, AL391262.1, AL391704.1, AL391834.2, AL392046.1, AL392083.1,
AL392172.1, AL441943.2, AL442071.1, AL442125.1, AL442125.2, AL442128.2, AL442163.1, AL445190.1, AL445193.2, AL445248.1, AL445288.1, AL445309.1, AL445423.1, AL445490.1, AL445493.3, AL445645.1, AL445685.1, AL449266.1, AL449423.1, AL450267.1, AL450306.1, AL450344.3, AL450468.2, AL450469.1, AL450992.1,
AL451007.2, AL451042.1, AL451069.2, AL451081.1, AL451085.1, AL451137.2, AL451164.1, AL499627.1, AL512274.1, AL512283.1, AL512288.1, AL512357.1, AL512380.2, AL512598.1, AL512604.3, AL512625.2, AL512652.1, AL513164.1, AL513165.1, AL513211.1, AL513314.1, AL513320.1, AL513324.1, AL583722.1, AL583722.2,
AL583722.4, AL583810.3, AL583839.1, AL583852.1, AL589739.1, AL589765.4, AL589843.1, AL589935.1, AL589990.1, AL590133.1, AL590483.1, AL590644.1, AL590666.3, AL590705.1, AL590714.1, AL590787.1, AL590822.1, AL590867.1, AL591167.1, AL591222.1, AL591845.1, AL591848.3, AL592071.1, AL592114.3, AL592146.1,
AL592164.1, AL592166.1, AL592211.1, AL592295.4, AL592402.1, AL592424.1, AL592430.2, AL592494.2, AL596087.3, AL596094.1, AL606491.1, AL606970.1, AL627171.1, AL645465.1, AL645608.1, AL645608.4, AL645608.7, AL645608.8, AL645924.1, AL645939.4, AL645941.1, AL645941.3, AL662791.1, AL662844.4, AL662884.1,
AL663074.1, AL672277.1, AL683807.2, AL691403.2, AL691432.2, AL691482.3, AL731575.1, AL731577.2, AL731684.1, AL732292.2, AL732314.6, AL807740.1, AL807752.2, AL807752.3, AL807757.2, AL928654.2, AL928921.1, ALAD, ALAS1, ALB, ALCAM, ALDH16A1, ALDH18A1, ALDH1A1, ALDH1A2,
ALDH1A3, ALDH1B1, ALDH1L1, ALDH1L1-AS1, ALDH1L1-AS2, ALDH1L2, ALDH2, ALDH3A1, ALDH3A2, ALDH3B1, ALDH3B2, ALDH4A1, ALDH5A1, ALDH6A1, ALDH7A1, ALDH8A1, ALDH9A1, ALDOA, ALDOC, ALG1, ALG10, ALG10B, ALG11, ALG12, ALG13,
ALG14, ALG1L1P, ALG1L2, ALG1L9P, ALG2, ALG3, ALG3P1, ALG5, ALG6, ALG8, ALG9, ALK, ALKAL1, ALKAL2, ALKBH1, ALKBH2, ALKBH3, ALKBH3-AS1, ALKBH4, ALKBH5, ALKBH6, ALKBH7, ALKBH8, ALLC, ALMS1,
ALMS1P1, ALOX12B, ALOX12P2, ALOX15, ALOX5, ALOX5AP, ALOXE3, ALPK1, ALPK2, ALPL, ALS2, ALS2CL, ALX1, ALX4, ALYREF, AMACR, AMBP, AMBRA1, AMD1, AMDHD1, AMDHD2, AMER1, AMER3, AMFR, AMH,
AMIGO1, AMIGO2, AMIGO3, AMMECR1, AMMECR1L, AMN, AMN1, AMN1-AS1, AMOT, AMOTL1, AMOTL2, AMPD2, AMPD3, AMPH, AMT, AMTN, AMZ1, AMZ2, AMZ2P1, ANAPC1, ANAPC10, ANAPC11, ANAPC13, ANAPC15, ANAPC16,
ANAPC2, ANAPC4, ANAPC5, ANAPC7, ANG, ANGEL1, ANGEL2, ANGPT1, ANGPTL1, ANGPTL2, ANGPTL4, ANGPTL5, ANGPTL6, ANGPTL8, ANK1, ANK2, ANK3, ANKAR, ANKDD1A, ANKDD1B, ANKEF1, ANKFN1, ANKFY1, ANKH, ANKHD1,
ANKHD1-DT, ANKHD1-EIF4EBP3, ANKIB1, ANKLE2, ANKMY1, ANKMY2, ANKRA2, ANKRD1, ANKRD10, ANKRD11, ANKRD11-AS2, ANKRD12, ANKRD13A, ANKRD13B, ANKRD13C, ANKRD13C-DT, ANKRD13D, ANKRD16, ANKRD17, ANKRD17-DT, ANKRD18B, ANKRD19P, ANKRD2, ANKRD20A1, ANKRD20A11P,
ANKRD20A3P, ANKRD20A5P, ANKRD20A8P, ANKRD22, ANKRD23, ANKRD24, ANKRD26, ANKRD27, ANKRD28, ANKRD29, ANKRD30A, ANKRD31, ANKRD33B, ANKRD33BP1, ANKRD34A, ANKRD34B, ANKRD34C, ANKRD34C-AS1, ANKRD35, ANKRD36, ANKRD36B, ANKRD36BP2, ANKRD36C, ANKRD37, ANKRD39,
ANKRD40, ANKRD40CL, ANKRD42, ANKRD42-DT, ANKRD44, ANKRD46, ANKRD49, ANKRD50, ANKRD52, ANKRD53, ANKRD54, ANKRD55, ANKRD55-AS1, ANKRD6, ANKRD60, ANKRD62, ANKRD63, ANKRD65, ANKRD7, ANKRD9, ANKS1A, ANKS1B, ANKS3, ANKS4B, ANKS6,
ANKUB1, ANKZF1, ANLN, ANO10, ANO3, ANO4, ANO6, ANO7, ANO8, ANO9, ANP32A, ANP32B, ANP32E, ANPEP, ANTKMT, ANTXR1, ANTXR2, ANXA10, ANXA11, ANXA13, ANXA2, ANXA2R, ANXA2R-AS1, ANXA3, ANXA4,
ANXA5, ANXA6, ANXA7, ANXA9, AOAH, AOC1, AOC3, AOC4P, AOPEP, AOX1, AP000254.2, AP000282.1, AP000345.2, AP000347.2, AP000350.5, AP000365.1, AP000424.2, AP000474.1, AP000547.3, AP000640.1, AP000692.2, AP000757.2, AP000763.4, AP000769.2, AP000777.2,
AP000781.1, AP000786.1, AP000842.1, AP000864.1, AP000879.2, AP000892.1, AP000894.4, AP000911.1, AP000936.1, AP000942.2, AP000944.1, AP001005.3, AP001007.2, AP001029.1, AP001046.1, AP001062.1, AP001062.2, AP001062.3, AP001063.1, AP001107.2, AP001107.3, AP001107.5, AP001109.1, AP001160.2, AP001160.3,
AP001172.1, AP001178.1, AP001178.3, AP001189.4, AP001189.5, AP001208.1, AP001267.1, AP001267.2, AP001267.4, AP001269.4, AP001363.2, AP001412.1, AP001432.1, AP001437.1, AP001453.1, AP001476.1, AP001476.3, AP001505.1, AP001596.1, AP001619.1, AP001619.2, AP001625.2, AP001626.1, AP001628.1, AP001652.1,
AP001781.1, AP001880.2, AP001893.3, AP001922.6, AP001972.4, AP001999.1, AP002008.1, AP002340.1, AP002358.1, AP002433.1, AP002478.2, AP002761.2, AP002761.4, AP002807.1, AP002815.1, AP002840.1, AP002856.1, AP002893.1, AP003031.1, AP003064.1, AP003064.2, AP003068.1, AP003068.3, AP003100.1, AP003115.1,
AP003119.1, AP003119.3, AP003128.1, AP003174.1, AP003306.1, AP003306.2, AP003351.1, AP003392.4, AP003396.3, AP003419.2, AP003419.3, AP003465.2, AP003717.1, AP003774.1, AP003900.1, AP004609.1, AP004609.3, AP005120.1, AP005131.2, AP005131.7, AP005137.2, AP005210.1, AP005262.2, AP005264.1, AP005329.3,
AP005432.2, AP006287.2, AP006587.1, AP006621.1, AP006623.1, AP1AR, AP1B1, AP1G1, AP1G2, AP1M1, AP1M2, AP1S1, AP1S2, AP1S3, AP2A1, AP2A2, AP2B1, AP2M1, AP2S1, AP3B1, AP3B2, AP3D1, AP3M1, AP3M2, AP3S1,
AP3S2, AP4B1, AP4B1-AS1, AP4E1, AP4M1, AP4S1, AP5B1, AP5M1, AP5S1, AP5Z1, APAF1, APBA1, APBA2, APBA3, APBB1, APBB2, APBB3, APC, APC2, APCDD1, APCDD1L, APCDD1L-DT, APEH, APELA, APEX1,
APEX2, APH1A, APH1B, API5, APIP, APLF, APLN, APLP1, APLP2, APMAP, APOA1, APOA2, APOA4, APOA5, APOB, APOBEC3B, APOBEC3C, APOBEC3D, APOBEC3H, APOBR, APOC1, APOC1P1, APOC2, APOC3, APOD,
APOE, APOF, APOH, APOL1, APOL2, APOL3, APOL6, APOLD1, APOLTP, APOM, APOO, APOOL, APP, APP-DT, APPBP2, APPL1, APPL2, APRT, APTR, APTX, AQP10, AQP11, AQP3, AQP4, AQP5,
AQP5-AS1, AQP6, AQP7, AQP8, AQR, AR, ARAF, ARAP1, ARAP1-AS2, ARAP2, ARAP2-AS1, ARAP3, ARB2A, ARC, ARCN1, AREG, AREL1, ARF1, ARF3, ARF4, ARF5, ARF6, ARFGAP1, ARFGAP2, ARFGAP3,
ARFGEF1, ARFGEF1-DT, ARFGEF2, ARFGEF3, ARFIP1, ARFIP2, ARFRP1, ARG1, ARG2, ARGLU1, ARHGAP1, ARHGAP10, ARHGAP11A, ARHGAP11B-DT, ARHGAP12, ARHGAP15, ARHGAP17, ARHGAP18, ARHGAP19, ARHGAP19-SLIT1, ARHGAP21, ARHGAP22, ARHGAP23, ARHGAP24, ARHGAP25,
ARHGAP26, ARHGAP27, ARHGAP27P1-BPTFP1-KPNA2P3, ARHGAP28, ARHGAP29, ARHGAP29-AS1, ARHGAP30, ARHGAP31, ARHGAP31-AS1, ARHGAP32, ARHGAP33, ARHGAP4, ARHGAP40, ARHGAP42, ARHGAP42-AS1, ARHGAP44, ARHGAP44-AS1, ARHGAP45, ARHGAP5, ARHGAP6, ARHGAP8, ARHGAP9, ARHGDIA, ARHGDIB, ARHGDIG,
ARHGEF1, ARHGEF10, ARHGEF10L, ARHGEF11, ARHGEF12, ARHGEF16, ARHGEF17, ARHGEF17-AS1, ARHGEF18, ARHGEF19, ARHGEF2, ARHGEF2-AS1, ARHGEF2-AS2, ARHGEF25, ARHGEF26, ARHGEF26-AS1, ARHGEF28, ARHGEF3, ARHGEF33, ARHGEF35, ARHGEF37, ARHGEF38, ARHGEF39, ARHGEF4, ARHGEF4-AS1,
ARHGEF40, ARHGEF6, ARHGEF7, ARHGEF7-AS2, ARHGEF9, ARID1A, ARID1B, ARID2, ARID3A, ARID3B, ARID3C, ARID4A, ARID4B, ARID5A, ARID5B, ARIH1, ARIH2, ARIH2OS, ARK2C, ARK2N, ARL1, ARL10, ARL11, ARL13B, ARL14,
ARL14EP, ARL14EPL, ARL14EPP1, ARL15, ARL16, ARL17A, ARL17B, ARL2, ARL2-SNX15, ARL2BP, ARL3, ARL4A, ARL4C, ARL4D, ARL5A, ARL5B, ARL5C, ARL6, ARL6IP1, ARL6IP4, ARL6IP5, ARL6IP6, ARL8A, ARL8B, ARLN,
ARMC1, ARMC10, ARMC12, ARMC2, ARMC3, ARMC5, ARMC6, ARMC7, ARMC8, ARMC9, ARMCX1, ARMCX2, ARMCX3, ARMCX4, ARMCX5, ARMCX5-GPRASP2, ARMCX6, ARMH1, ARMH3, ARMH4, ARMS2, ARNT, ARNT2, ARNT2-AS3, ARNT2-DT,
ARPC1A, ARPC1B, ARPC2, ARPC3, ARPC4, ARPC4-TTLL3, ARPC5, ARPC5L, ARPIN, ARPIN-AP3S2, ARPP19, ARPP21, ARRB1, ARRB2, ARRDC1, ARRDC1-AS1, ARRDC2, ARRDC3, ARRDC3-AS1, ARRDC4, ARRDC5, ARSA, ARSB, ARSD, ARSF,
ARSG, ARSH, ARSJ, ARSK, ARSL, ART1, ART3, ART4, ART5, ARTN, ARV1, ARVCF, ARX, AS3MT, ASAH1, ASAH2B, ASAP1, ASAP2, ASAP3, ASB1, ASB13, ASB15, ASB15-AS1, ASB16, ASB16-AS1,
ASB17, ASB18, ASB2, ASB4, ASB5, ASB6, ASB7, ASB8, ASB9, ASCC1, ASCC2, ASCC3, ASCL5, ASF1A, ASF1B, ASGR1, ASGR2, ASH1L, ASH2L, ASIC1, ASIC2, ASIC3, ASIC5, ASL, ASNS,
ASNSD1, ASPA, ASPDH, ASPG, ASPH, ASPHD1, ASPHD2, ASPM, ASPNAT, ASPSCR1, ASRGL1, ASS1, ASS1P11, ASS1P13, ASS1P9, ASTE1, ASTILCS, ASTL, ASTN1, ASTN2, ASXL1, ASXL2, ASXL3, ATAD1, ATAD2,
ATAD2B, ATAD3A, ATAD3B, ATAD3C, ATAD5, ATAT1, ATCAY, ATE1, ATF1, ATF2, ATF3, ATF4, ATF5, ATF6, ATF6-DT, ATF6B, ATF7, ATF7-AS1, ATF7-NPFF, ATF7IP, ATF7IP2, ATG10, ATG101, ATG12, ATG13,
ATG14, ATG16L1, ATG16L2, ATG2A, ATG3, ATG4A, ATG4B, ATG4C, ATG4D, ATG5, ATG7, ATG9A, ATG9B, ATIC, ATL1, ATL2, ATL3, ATM, ATMIN, ATN1, ATOH1, ATOH8, ATOSA, ATOSB, ATOX1,
ATP10A, ATP10B, ATP10D, ATP11A, ATP11B, ATP11C, ATP12A, ATP13A1, ATP13A2, ATP13A3, ATP13A4, ATP1A1, ATP1A1-AS1, ATP1A3, ATP1B1, ATP1B2, ATP1B3, ATP23, ATP2A1, ATP2A1-AS1, ATP2A2, ATP2A3, ATP2B1, ATP2B1-AS1, ATP2B2,
ATP2B3, ATP2B4, ATP2C1, ATP2C2, ATP4A, ATP5F1A, ATP5F1B, ATP5F1C, ATP5F1D, ATP5F1E, ATP5IF1, ATP5MC1, ATP5MC2, ATP5MC3, ATP5ME, ATP5MF, ATP5MF-PTCD1, ATP5MG, ATP5MGP3, ATP5MJ, ATP5MK, ATP5PB, ATP5PD, ATP5PDP1, ATP5PF,
ATP5PO, ATP6AP1, ATP6AP1-DT, ATP6AP2, ATP6V0A1, ATP6V0A2, ATP6V0A4, ATP6V0B, ATP6V0C, ATP6V0CP3, ATP6V0D1, ATP6V0D1-DT, ATP6V0D2, ATP6V0E1, ATP6V0E2, ATP6V0E2-AS1, ATP6V1A, ATP6V1B1, ATP6V1B1-AS1, ATP6V1B2, ATP6V1C1, ATP6V1C2, ATP6V1D, ATP6V1E1, ATP6V1E2,
ATP6V1F, ATP6V1FP2, ATP6V1G1, ATP6V1G1P2, ATP6V1G1P5, ATP6V1G2, ATP6V1G2-DDX39B, ATP6V1H, ATP7A, ATP7B, ATP8A1, ATP8B1, ATP8B1-AS1, ATP8B2, ATP8B3, ATP8B4, ATP9A, ATP9B, ATPAF1, ATPAF2, ATPSCKMT, ATR, ATRAID, ATRN, ATRNL1,
ATRX, ATXN1, ATXN10, ATXN1L, ATXN2, ATXN2-AS, ATXN2L, ATXN3, ATXN7, ATXN7L1, ATXN7L2, ATXN7L3, ATXN7L3-AS1, ATXN7L3B, AUH, AUNIP, AUP1, AURKA, AURKAIP1, AURKB, AURKC, AUTS2, AVEN, AVIL, AVL9,
AVPI1, AVPR1A, AVPR1B, AVPR1B-DT, AXDND1, AXIN1, AXIN2, AXL, AZGP1, AZGP1P1, AZGP1P2, AZI2, AZIN1, AZIN2, B2M, B3GALNT1, B3GALNT2, B3GALT2, B3GALT4, B3GALT5, B3GALT5-AS1, B3GALT6, B3GALT9, B3GAT1-DT, B3GAT3,
B3GLCT, B3GNT2, B3GNT3, B3GNT4, B3GNT5, B3GNT7, B3GNT8, B3GNT9, B4GALNT1, B4GALNT2, B4GALNT3, B4GALNT4, B4GALT1, B4GALT2, B4GALT3, B4GALT4, B4GALT5, B4GALT6, B4GALT7, B4GAT1, B4GAT1-DT, B9D1, B9D2, BAALC, BABAM1,
BABAM2, BACC1, BACE1, BACE1-AS, BACE2, BACH2, BAD, BAG1, BAG2, BAG3, BAG4, BAG5, BAG6, BAHCC1, BAHD1, BAIAP2, BAIAP2-DT, BAIAP2L1, BAIAP2L2, BAIAP3, BAK1, BAMBI, BANF1, BANF2, BANK1,
BANP, BAP1, BARD1, BARHL1, BARHL2, BARX1, BARX1-DT, BARX2, BASP1, BASP1-AS1, BATF, BATF2, BATF3, BAX, BAZ1A, BAZ1A-AS1, BAZ1B, BAZ2A, BAZ2B, BAZ2B-AS1, BBC3, BBIP1, BBLN, BBOF1, BBOX1,
BBOX1-AS1, BBS1, BBS10, BBS12, BBS2, BBS4, BBS5, BBS7, BBS7-DT, BBS9, BBX, BCAM, BCAN-AS2, BCAP29, BCAP31, BCAR1, BCAR3, BCAS1, BCAS2, BCAS3, BCAS4, BCAT1, BCAT2, BCCIP, BCDIN3D,
BCDIN3D-AS1, BCKDHA, BCKDHB, BCKDK, BCL10, BCL11A, BCL11B, BCL2, BCL2A1, BCL2L1, BCL2L11, BCL2L12, BCL2L13, BCL2L14, BCL2L15, BCL2L2, BCL2L2-PABPN1, BCL3, BCL6, BCL6B, BCL7A, BCL7B, BCL7C, BCL9, BCL9L,
BCLAF1, BCO2, BCOR, BCORL1, BCR, BCRP2, BCRP3, BCRP8, BCS1L, BCYRN1, BDH1, BDH2, BDKRB1, BDKRB2, BDNF, BDNF-AS, BDP1, BEAN1, BEAN1-AS1, BECN1, BEGAIN, BEND3, BEND4, BEND5, BEND6,
BEND7, BEST1, BEST3, BET1, BET1L, BEX1, BEX2, BEX3, BEX4, BEX5, BFAR, BFSP1, BFSP2, BHLHA15, BHLHE22-AS1, BHLHE40, BHLHE40-AS1, BHLHE41, BHMT, BHMT2, BICC1, BICD1, BICD1-AS1, BICD2, BICDL1,
BICDL2, BICRA, BICRA-AS2, BICRAL, BID, BIK, BIN1, BIN2, BIN3, BIRC2, BIRC3, BIRC5, BIRC6, BIRC7, BISPR, BIVM, BKGD, BLCAP, BLK, BLM, BLMH, BLNK, BLOC1S1, BLOC1S2, BLOC1S3,
BLOC1S4, BLOC1S5, BLOC1S5-TXNDC5, BLOC1S6, BLTP1, BLTP2, BLTP3A, BLTP3B, BLTP3B-DT, BLVRA, BLVRB, BLZF1, BMAL1, BMAL2, BMAL2-AS1, BMERB1, BMF, BMI1, BMP1, BMP2K, BMP2K-DT, BMP4, BMP6, BMP7, BMP8A,
BMP8B, BMPER, BMPR1A, BMPR1B, BMPR2, BMS1, BMS1P1, BMS1P4, BMS1P4-AGAP5, BMX, BNC1, BNC2, BNIP1, BNIP2, BNIP3, BNIP3L, BNIP3P1, BNIP3P19, BNIP3P33, BNIP3P8, BNIPL, BOC, BOD1, BOD1L1, BOK,
BOLA1, BOLA3, BOLA3-DT, BOLL, BOP1, BORA, BORCS5, BORCS6, BORCS7, BORCS8, BPGM, BPHL, BPIFB1, BPIFB2, BPNT1, BPNT2, BPTF, BRAF, BRAP, BRAT1, BRCA1, BRCA2, BRCC3, BRD1, BRD10,
BRD2, BRD3, BRD3OS, BRD4, BRD7, BRD8, BRD9, BRD9P1, BRF1, BRF2, BRI3, BRI3BP, BRICD5, BRINP2, BRINP3, BRINP3-DT, BRIP1, BRIX1, BRK1, BRME1, BRMS1, BRMS1L, BROX, BRPF1, BRPF3,
BRSK1, BRSK2, BRWD1, BRWD3, BSCL2, BSDC1, BSG, BSN, BSN-DT, BSPRY, BST1, BST2, BSX, BTAF1, BTBD1, BTBD10, BTBD16, BTBD18, BTBD19, BTBD2, BTBD3, BTBD6, BTBD7, BTBD8, BTBD9,
BTC, BTD, BTF3, BTF3L4, BTF3P14, BTG1, BTG2, BTG2-DT, BTG3, BTG3-AS1, BTG4, BTK, BTLA, BTN2A1, BTN2A2, BTN2A3P, BTN3A1, BTN3A2, BTN3A3, BTNL12P, BTNL8, BTNL9, BTRC, BUB1, BUB1B,
BUB3, BUD13, BUD13-DT, BUD23, BUD31, BX072579.1, BX072579.2, BX119904.2, BX255925.1, BX284668.6, BX322557.1, BX322559.1, BX323046.1, BYSL, BZW1, BZW1-AS1, BZW2, C10orf143, C10orf53, C10orf55, C10orf67, C10orf67-AS1, C10orf88, C10orf88B, C10orf90,
C10orf95-AS1, C11orf21, C11orf24, C11orf40, C11orf52, C11orf58, C11orf65, C11orf68, C11orf71, C11orf86, C11orf87, C11orf91, C11orf96, C11orf97, C11orf98, C12orf42, C12orf43, C12orf56, C12orf57, C12orf60, C12orf75, C12orf76, C13orf46, C14orf119, C14orf132,
C14orf39, C14orf93, C15orf40, C15orf61, C15orf62, C16orf46, C16orf46-AS1, C16orf86, C16orf89, C16orf95, C16orf95-DT, C17orf100, C17orf107, C17orf113, C17orf114, C17orf58, C17orf67, C17orf75, C18orf32, C18orf54, C19orf12, C19orf25, C19orf33, C19orf38, C19orf44,
C19orf47, C19orf48P, C19orf53, C19orf67, C19orf73, C19orf81, C19orf85, C1D, C1GALT1, C1GALT1C1, C1GALT1C1L, C1orf105, C1orf116, C1orf122, C1orf141, C1orf159, C1orf162, C1orf174, C1orf185, C1orf198, C1orf21, C1orf21-DT, C1orf210, C1orf216, C1orf220,
C1orf226, C1orf232, C1orf35, C1orf50, C1orf52, C1orf53, C1orf54, C1orf56, C1orf74, C1orf87, C1QA, C1QBP, C1QL1, C1QL2, C1QL4, C1QTNF1, C1QTNF1-AS1, C1QTNF12, C1QTNF2, C1QTNF4, C1QTNF6, C1QTNF9, C1R, C1RL, C1RL-AS1,
C1S, C2, C20orf144, C20orf203, C20orf204, C20orf96, C21orf58, C21orf91, C22orf23, C22orf31, C22orf39, C22orf46P, C2CD2, C2CD2L, C2CD3, C2CD4A, C2CD4B, C2CD4D, C2CD5, C2orf15, C2orf42, C2orf48, C2orf68, C2orf69, C2orf72,
C2orf76, C2orf78, C2orf80, C2orf92, C3, C3AR1, C3orf18, C3orf22, C3orf36, C3orf38, C3orf49, C3orf52, C3orf62, C3orf70, C3orf80, C3orf85, C3orf86P, C4BPA, C4BPB, C4orf33, C4orf36, C4orf46, C5, C5AR1, C5orf15,
C5orf22, C5orf24, C5orf34, C5orf46, C5orf47, C5orf52, C5orf58, C5orf63, C6, C6orf120, C6orf132, C6orf136, C6orf141, C6orf163, C6orf47, C6orf52, C6orf58, C6orf62, C6orf89, C7orf25, C7orf57, C8A, C8B, C8G, C8orf33,
C8orf34, C8orf34-AS1, C8orf44, C8orf48, C8orf58, C8orf74, C8orf76, C8orf82, C8orf88, C9, C9orf152, C9orf163, C9orf40, C9orf43, C9orf47, C9orf50, C9orf72, C9orf78, C9orf85, CA1, CA10, CA11, CA12, CA13, CA14,
CA2, CA4, CA5A, CA5B, CA5BP1, CA8, CA9, CAAP1, CAB39, CAB39L, CABCOCO1, CABIN1, CABLES1, CABLES2, CABP1, CABP1-DT, CABP4, CABP7, CABP7-DT, CABYR, CACFD1, CACHD1, CACNA1A, CACNA1B-AS2, CACNA1D,
CACNA1E, CACNA1F, CACNA1G, CACNA1G-AS1, CACNA1H, CACNA2D1, CACNA2D2, CACNA2D4, CACNB1, CACNB2, CACNB3, CACNB4, CACNG2, CACNG5, CACNG6, CACNG7, CACNG8, CACTIN, CACTIN-AS1, CACUL1, CACYBP, CACYBPP3, CAD, CADM1, CADM2,
CADM3, CADM4, CADPS, CADPS2, CAGE1, CALB1, CALB2, CALCA, CALCB, CALCOCO1, CALCOCO2, CALCR, CALCRL, CALD1, CALHM3, CALHM5, CALHM6, CALM1, CALM2, CALM3, CALML3, CALML4, CALML6, CALN1, CALR,
CALR3, CALU, CALY, CAMK1, CAMK1D, CAMK1G, CAMK2A, CAMK2B, CAMK2D, CAMK2G, CAMK2N1, CAMK2N2, CAMK4, CAMKK1, CAMKK2, CAMKMT, CAMLG, CAMP, CAMSAP1, CAMSAP2, CAMSAP3, CAMTA1, CAMTA2, CAND1, CAND2,
CANT1, CANX, CAP1, CAP1P1, CAP1P2, CAP2, CAPG, CAPN1, CAPN1-AS1, CAPN10, CAPN10-DT, CAPN11, CAPN12, CAPN13, CAPN14, CAPN15, CAPN2, CAPN3, CAPN5, CAPN6, CAPN7, CAPN8, CAPNS1, CAPRIN1, CAPRIN2,
CAPS, CAPS2, CAPSL, CAPSL-DT, CAPZA1, CAPZA2, CAPZA3, CAPZB, CARD10, CARD14, CARD16, CARD19, CARD8, CARD8-AS1, CARD9, CARF, CARHSP1, CARHSP1-DT, CARM1, CARMIL1, CARMIL2, CARMIL3, CARNMT1, CARNS1, CARS1,
CARS1-AS1, CARS2, CARTPT, CASC11, CASC17, CASC18, CASC2, CASC3, CASC9, CASD1, CASK, CASKIN1, CASKIN2, CASP10, CASP2, CASP3, CASP4, CASP4LP, CASP6, CASP7, CASP8, CASP8AP2, CASP9, CASQ2, CASS4,
CAST, CASTOR1, CASTOR2, CASTOR3P, CASZ1, CAT, CATIP, CATIP-AS1, CATIP-AS2, CATSPER1, CATSPER2P1, CATSPERB, CATSPERD, CATSPERE, CATSPERG, CATSPERQ, CATSPERZ, CAV1, CAV2, CAV2-DT, CAVIN2, CBARP, CBFA2T2, CBFA2T3, CBFB,
CBL, CBLB, CBLC, CBLL1, CBLL1-AS1, CBLN1, CBLN2, CBLN3, CBR1, CBR3, CBR3-AS1, CBR4, CBS, CBX1, CBX2, CBX3, CBX3P2, CBX4, CBX5, CBX6, CBX7, CBX8, CBY1, CBY2, CBY3,
CC2D1A, CC2D1B, CC2D2A, CC2D2B, CCAR1, CCAR2, CCBE1, CCDC102A, CCDC102B, CCDC106, CCDC107, CCDC110, CCDC112, CCDC117, CCDC12, CCDC120, CCDC121, CCDC122, CCDC124, CCDC125, CCDC126, CCDC127, CCDC13, CCDC13-AS1, CCDC134,
CCDC136, CCDC137, CCDC138, CCDC14, CCDC142, CCDC144A, CCDC144CP, CCDC144NL, CCDC146, CCDC148, CCDC149, CCDC15, CCDC150, CCDC152, CCDC154, CCDC157, CCDC159, CCDC162P, CCDC163, CCDC167, CCDC169, CCDC169-SOHLH2, CCDC170, CCDC171, CCDC174,
CCDC175, CCDC177, CCDC178, CCDC18, CCDC180, CCDC181, CCDC183, CCDC183-AS1, CCDC184, CCDC186, CCDC187, CCDC191, CCDC192, CCDC194, CCDC196, CCDC197, CCDC198, CCDC22, CCDC24, CCDC25, CCDC28A, CCDC28A-AS1, CCDC28B, CCDC3, CCDC30,
CCDC32, CCDC33, CCDC34, CCDC38, CCDC39-AS1, CCDC40, CCDC42, CCDC43, CCDC47, CCDC50, CCDC51, CCDC54, CCDC57, CCDC59, CCDC6, CCDC60, CCDC61, CCDC62, CCDC63, CCDC66, CCDC68, CCDC69, CCDC7, CCDC70, CCDC71,
CCDC71L, CCDC74A, CCDC74B, CCDC74BP1, CCDC77, CCDC78, CCDC8, CCDC80, CCDC81, CCDC82, CCDC83, CCDC85A, CCDC85C, CCDC86, CCDC86P2, CCDC87, CCDC88A, CCDC88B, CCDC88C, CCDC88C-DT, CCDC9, CCDC90B, CCDC91, CCDC92, CCDC92B,
CCDC93, CCDC97, CCDC9B, CCER1, CCER2, CCHCR1, CCIN, CCK, CCKBR, CCL15, CCL16, CCL2, CCL20, CCL22, CCL27, CCL28, CCL3, CCL3-AS1, CCL3L3, CCL4, CCL4L2, CCL8, CCM2, CCM2L, CCN1,
CCN2, CCN3, CCN4, CCN5, CCN6, CCNA2, CCNB1, CCNB1IP1, CCNB2, CCNB2P1, CCNB3, CCNC, CCND1, CCND2, CCND2-AS1, CCND3, CCND3P1, CCND3P2, CCNDBP1, CCNE1, CCNE2, CCNF, CCNG1, CCNG2, CCNH,
CCNI, CCNI2, CCNJ, CCNJL, CCNK, CCNL1, CCNL2, CCNO, CCNO-DT, CCNP, CCNQ, CCNT1, CCNT2, CCNY, CCNYL1, CCNYL2, CCP110, CCPG1, CCR1, CCR10, CCR3, CCR5AS, CCR7, CCRL2, CCS,
CCSAP, CCSER1, CCSER2, CCT2, CCT3, CCT4, CCT5, CCT6A, CCT6B, CCT6P1, CCT6P3, CCT7, CCT8, CCT8L1P, CCZ1, CCZ1B, CCZ1P1, CD101-AS1, CD109, CD109-AS1, CD151, CD163, CD163L1, CD164, CD164L2,
CD19, CD1D, CD2, CD200, CD200R1L, CD22, CD226, CD24, CD247, CD248, CD27-AS1, CD274, CD276, CD28, CD2AP, CD2BP2, CD300LB, CD300LD, CD300LG, CD302, CD320, CD36, CD37, CD4, CD40,
CD44, CD46, CD46P1, CD47, CD5, CD53, CD55, CD58, CD59, CD63, CD63-AS1, CD68, CD69, CD7, CD70, CD72, CD74, CD79A, CD80, CD81, CD81-AS1, CD82, CD83, CD83P1, CD86,
CD8A, CD8B2, CD9, CD96, CD99, CD99L2, CD99P1, CDA, CDADC1, CDAN1, CDC123, CDC14A, CDC14B, CDC16, CDC20, CDC20-DT, CDC20B, CDC23, CDC25A, CDC25B, CDC25C, CDC26, CDC27, CDC34, CDC37,
CDC37L1, CDC37L1-DT, CDC40, CDC42, CDC42BPA, CDC42BPB, CDC42BPG, CDC42EP1, CDC42EP2, CDC42EP3, CDC42EP4, CDC42EP5, CDC42P1, CDC42SE1, CDC42SE2, CDC45, CDC50A, CDC50B, CDC5L, CDC6, CDC7, CDC73, CDCA2, CDCA3, CDCA4,
CDCA4P1, CDCA5, CDCA7, CDCA7L, CDCA7P1, CDCA8, CDCP1, CDCP2, CDH1, CDH12, CDH13-AS2, CDH15, CDH16, CDH17, CDH18, CDH2, CDH20, CDH22, CDH23, CDH24, CDH26, CDH3, CDH3-AS1, CDH4, CDH4-AS1,
CDH5, CDH6, CDH7, CDH8, CDH9, CDHR1, CDHR2, CDHR3, CDHR5, CDIN1, CDIP1, CDIPT, CDIPTOSP, CDK1, CDK10, CDK11A, CDK11B, CDK12, CDK13, CDK14, CDK16, CDK17, CDK18, CDK19, CDK2,
CDK20, CDK2AP1, CDK2AP2, CDK3, CDK4, CDK5, CDK5R1, CDK5R2, CDK5RAP1, CDK5RAP2, CDK5RAP3, CDK6, CDK6-AS1, CDK7, CDK8, CDK9, CDKAL1, CDKL1, CDKL2, CDKL3, CDKL4, CDKL5, CDKN1A, CDKN1B, CDKN1C,
CDKN2A, CDKN2AIP, CDKN2B, CDKN2B-AS1, CDKN2C, CDKN2D, CDKN3, CDNF, CDO1, CDON, CDPF1, CDR2, CDR2-DT, CDR2L, CDRT15P3, CDS1, CDS2, CDT1, CDV3, CDYL, CDYL-AS1, CDYL2, CEACAM1, CEACAM16-AS1, CEACAM19,
CEACAM21, CEACAM22P, CEACAM5, CEACAM7, CEACAMP1, CEBPA, CEBPA-DT, CEBPB, CEBPB-AS1, CEBPD, CEBPG, CEBPZ, CEBPZOS, CECR2, CEDORA, CEL, CELA3B, CELF1, CELF2, CELF3, CELF4, CELF5, CELF6, CELSR1, CELSR2,
CELSR3, CEMIP, CEMIP2, CEMP1, CENATAC, CEND1, CENPA, CENPB, CENPBD1P, CENPC, CENPE, CENPF, CENPH, CENPI, CENPK, CENPL, CENPM, CENPN, CENPO, CENPP, CENPQ, CENPS, CENPS-CORT, CENPT, CENPU,
CENPV, CENPW, CENPX, CEP104, CEP112, CEP120, CEP126, CEP128, CEP131, CEP135, CEP15, CEP152, CEP162, CEP164, CEP164P1, CEP170, CEP170B, CEP19, CEP192, CEP192P1, CEP20, CEP250, CEP290, CEP295, CEP295NL,
CEP350, CEP41, CEP43, CEP44, CEP55, CEP57, CEP57L1, CEP63, CEP68, CEP70, CEP72, CEP76, CEP78, CEP83, CEP83-DT, CEP85, CEP85L, CEP89, CEP95, CEP97, CEPT1, CER1, CERCAM, CERK, CEROX1,
CERS1, CERS2, CERS4, CERS5, CERS6, CERS6-AS1, CERT1, CES1, CES2, CES3, CES4A, CES5A, CETN2, CETN3, CETN3-AS1, CFAP100, CFAP100-DT, CFAP119, CFAP126, CFAP144, CFAP157, CFAP161, CFAP184, CFAP184-OT1, CFAP20,
CFAP206, CFAP20DC, CFAP20DC-AS1, CFAP210, CFAP221, CFAP251, CFAP263, CFAP276, CFAP298, CFAP298-TCP10L, CFAP299, CFAP300, CFAP36, CFAP410, CFAP418, CFAP418-AS1, CFAP43, CFAP44, CFAP45, CFAP46, CFAP52, CFAP53, CFAP54, CFAP57, CFAP58,
CFAP58-DT, CFAP61, CFAP65, CFAP65-AS1, CFAP68, CFAP69, CFAP70, CFAP73, CFAP74, CFAP77, CFAP90, CFAP91, CFAP92, CFAP95, CFAP95-DT, CFAP96, CFAP97, CFAP97P1, CFAP99, CFB, CFD, CFDP1, CFI, CFL1, CFL1P1,
CFL1P8, CFL2, CFLAR, CFLAR-AS1, CFP, CFTR, CGA, CGAS, CGB1, CGB2, CGB3, CGB7, CGB8, CGGBP1, CGN, CGNL1, CGREF1, CGRRF1, CH25H, CHAC1, CHAC2, CHADL, CHAF1A, CHAF1B, CHAMP1,
CHCHD1, CHCHD10, CHCHD2, CHCHD2P1, CHCHD3, CHCHD4, CHCHD5, CHCHD6, CHCHD7, CHCT1, CHD1, CHD1L, CHD2, CHD3, CHD4, CHD5, CHD6, CHD7, CHD8, CHD9, CHD9NB, CHDH, CHEK1, CHEK2, CHEK2P2,
CHERP, CHFR, CHGA, CHGB, CHI3L1, CHI3L2, CHIA, CHIAP1, CHIC1, CHIC2, CHID1, CHILL1, CHIT1, CHKA, CHKB, CHKB-CPT1B, CHKB-DT, CHL1, CHLSN, CHM, CHML, CHMP1A, CHMP1B, CHMP1B2P, CHMP2A,
CHMP2B, CHMP3, CHMP4A, CHMP4B, CHMP4C, CHMP5, CHMP6, CHMP7, CHN1, CHN2, CHODL, CHORDC1, CHP1, CHPF, CHPF2, CHPT1, CHRAC1, CHRD, CHRDL1, CHRDL2, CHRM1, CHRM1-AS1, CHRM3, CHRM3-AS2, CHRM5,
CHRNA2, CHRNA4, CHRNA5, CHRNA7, CHRNB1, CHRNB2, CHRNB4, CHRNE, CHROMR, CHST10, CHST11, CHST12, CHST13, CHST14, CHST15, CHST3, CHST6, CHST7, CHST8, CHST9, CHSY1, CHSY3, CHTF18, CHTF8, CHTOP,
CHUK, CHURC1, CHURC1-FNTB, CIAO1, CIAO2A, CIAO2B, CIAO3, CIAPIN1, CIART, CIB1, CIB2, CIB4, CIBAR1, CIBAR1-DT, CIBAR2, CIC, CIDEB, CIDEC, CIDECP1, CIDECP2, CIITA, CILK1, CILP, CILP2, CIMAP1B,
CIMAP1C, CIMAP1D, CIMAP3, CIMIP1, CIMIP2B, CIMIP2C, CIMIP5, CIMIP6, CINP, CIP2A, CIPC, CIRBP, CIROP, CIROZ, CIRSR, CISD1, CISD2, CISD3, CISH, CISTR, CIT, CITED1, CITED2, CITED4, CIZ1,
CKAP2, CKAP2-DT, CKAP2L, CKAP4, CKAP5, CKB, CKLF, CKLF-CMTM1, CKMT2, CKMT2-AS1, CKS1B, CKS2, CLASP1, CLASP2, CLASRP, CLBA1, CLCC1, CLCF1, CLCN1, CLCN2, CLCN3, CLCN4, CLCN5, CLCN6, CLCN7,
CLCNKA, CLCNKB, CLDN1, CLDN10, CLDN11, CLDN12, CLDN14, CLDN14-AS1, CLDN15, CLDN16, CLDN19, CLDN23, CLDN3, CLDN4, CLDN5, CLDN6, CLDN7, CLDN8, CLDND1, CLDND1-AS1, CLDND2, CLEC12B, CLEC16A, CLEC17A, CLEC2A,
CLEC2D, CLEC2L, CLEC3B, CLEC4G, CLEC4OP, CLEC7A, CLGN, CLHC1, CLIC1, CLIC2, CLIC3, CLIC4, CLIC5, CLINT1, CLIP1, CLIP2, CLIP3, CLIP4, CLK1, CLK2, CLK3, CLK4, CLMB, CLMN, CLMP,
CLN3, CLN5, CLN6, CLN8, CLN8-AS1, CLNK, CLNS1A, CLOCK, CLP1, CLPB, CLPP, CLPSL1, CLPTM1, CLPTM1L, CLPX, CLSPN, CLSTN1, CLSTN2, CLSTN3, CLTA, CLTB, CLTC, CLTCL1, CLU, CLUH,
CLUHP3, CLUL1, CLVS1, CLVS2, CLXN, CLYBL, CMAHP, CMAS, CMBL, CMC1, CMC2, CMC4, CMIP, CMPK1, CMPK2, CMTM1, CMTM3, CMTM4, CMTM6, CMTM7, CMTM8, CMTR1, CMTR2, CMYA5, CNBD1,
CNBD2, CNBP, CNDP2, CNEP1R1, CNGA1, CNGA3, CNGA4, CNGB1, CNIH1, CNIH2, CNIH3, CNIH3-AS2, CNIH4, CNKSR1, CNKSR2, CNKSR3, CNMD, CNN1, CNN2, CNN3, CNNM1, CNNM2, CNNM3, CNNM4, CNOT1,
CNOT10, CNOT11, CNOT12, CNOT2, CNOT3, CNOT4, CNOT6, CNOT6L, CNOT7, CNOT8, CNOT9, CNP, CNPPD1, CNPY1, CNPY2, CNPY3, CNPY4, CNR1, CNRIP1, CNST, CNTD1, CNTFR, CNTLN, CNTN1, CNTN2,
CNTN3, CNTN4, CNTN5, CNTNAP1, CNTNAP2, CNTNAP3B, CNTNAP3C, CNTNAP5, CNTNAP5-DT, CNTRL, CNTROB, COA1, COA3, COA4, COA5, COA6, COA6-AS1, COA7, COA8, COASY, COBL, COBLL1, COCH, COG1, COG2,
COG3, COG4, COG5, COG6, COG7, COG8, COIL, COL11A1, COL12A1, COL13A1, COL14A1, COL16A1, COL17A1, COL18A1, COL18A1-AS2, COL19A1, COL1A1, COL20A1, COL21A1, COL22A1, COL23A1, COL24A1, COL25A1, COL25A1-DT, COL27A1,
COL2A1, COL4A1, COL4A2, COL4A2-AS1, COL4A3, COL4A4, COL4A5, COL4A6, COL5A1, COL5A3, COL6A1, COL6A2, COL6A4P1, COL7A1, COL8A1, COL8A2, COL9A2, COL9A3, COLCA1, COLEC11, COLEC12, COLGALT1, COLGALT2, COMMD1, COMMD10,
COMMD2, COMMD3, COMMD3-BMI1, COMMD4, COMMD5, COMMD6, COMMD6P1, COMMD7, COMMD8, COMMD9, COMP, COMT, COMTD1, COP1, COPA, COPB1, COPB2, COPB2-DT, COPE, COPG1, COPG2, COPRS, COPS2, COPS3, COPS4,
COPS5, COPS6, COPS7A, COPS7B, COPS8, COPS8-DT, COPS9, COPZ1, COPZ2, COQ10A, COQ10B, COQ2, COQ3, COQ4, COQ5, COQ6, COQ7, COQ7-DT, COQ8A, COQ8B, COQ9, CORIN, CORO1A, CORO1B, CORO1C,
CORO2A, CORO2B, CORO6, CORO7, CORO7-PAM16, COSMOC, COTL1, COX10, COX10-DT, COX11, COX14, COX15, COX16, COX17, COX18, COX19, COX20, COX4I1, COX4I2, COX5A, COX5B, COX6A1, COX6A1P7, COX6B1, COX6B1P7,
COX6B2, COX6C, COX6CP18, COX6CP7, COX7A2, COX7A2L, COX7B, COX7B2, COX7C, COX7CP3, COX8A, COX8C, COX8CP1, COXFA4, COXFA4L2, COXFA4L3, CP, CPA3, CPA4, CPA5, CPAMD8, CPAP, CPB1, CPB2, CPB2-AS1
